# hydroxymethylglutaryl-CoA reductase (NADPH) activity

Organism: Mus musculus
Source: Gene Ontology annotations
Aspect: molecular function
Evidence codes: IBA biological aspect of ancestor; IDA direct assay; IEA electronic annotation; IMP mutant phenotype; ISO sequence orthology

Catalysis of the reaction: (R)-mevalonate + CoA + 2 NADP+ = (S)-3-hydroxy-3-methylglutaryl-CoA + 2 H+ + 2 NADPH.

Genes annotated directly (1):
- Hmgcr (3-hydroxy-3-methylglutaryl-Coenzyme A reductase): enables, IDA PMID:11792727; IDA PMID:12114517; IDA PMID:12920113; IMP PMID:12920113; 9 more

Identifier: GO:0004420
Parent terms: is a oxidoreductase activity, acting on the CH-OH group of donors, NAD or NADP as acceptor
